# 2,4-Diaminotoluene

Organism: Homo sapiens
Source: DSigDB
Evidence: PubChem bioassay activity

Targets (2):
- AHR (aryl hydrocarbon receptor): AhR Potency (uM) 18.8212 uM; Potency 21.1177 uM; AhR Potency (uM) 23.4203 uM; Potency 27.306 uM
- PREPL (prolyl endopeptidase like)
